Disease: Fraser syndrome 2
Species: Homo sapiens
Database: GenCC gene-disease validity submissions
Identifier: MONDO:0054738

Genes (1):
- FREM2 (FRAS1 related extracellular matrix 2): moderate (autosomal recessive, Ambry Genetics); definitive (autosomal recessive, G2P); strong (autosomal recessive, PanelApp Australia) PMID:15838507 PMID:18203166; definitive (autosomal recessive, Natera)
